# nicotine

Organism: Homo sapiens
Source: Probes & Drugs

Targets (10):
- CHRNA2 (cholinergic receptor nicotinic alpha 2 subunit): biochemical pActivity 5.0
- CHRNA5 (cholinergic receptor nicotinic alpha 5 subunit): biochemical pActivity 6.81
- CHRNA3 (cholinergic receptor nicotinic alpha 3 subunit): biochemical pActivity 7.29
- CHRNB2 (cholinergic receptor nicotinic beta 2 subunit): biochemical pActivity 8.07
- CHRNB4 (cholinergic receptor nicotinic beta 4 subunit): biochemical pActivity 6.76
- CHRNA4 (cholinergic receptor nicotinic alpha 4 subunit): agonist; biochemical pActivity 8.32
- CHRNA9 (cholinergic receptor nicotinic alpha 9 subunit): biochemical pActivity 6.0
- CHRNA7 (cholinergic receptor nicotinic alpha 7 subunit): biochemical pActivity 5.92
- CHRNA6 (cholinergic receptor nicotinic alpha 6 subunit): biochemical pActivity 7.7
- CYP2A6 (cytochrome P450 family 2 subfamily A member 6): biochemical pActivity 4.58
